Blurred Vision, CTCAE
Homo sapiens, DisGeNET, all sources

UMLS: C1557375
Class: Finding

Score 0.1 to 0.3 (26):
- ABCA1 (ATP binding cassette subfamily A member 1)
- APOA1 (apolipoprotein A1)
- ATP1A2 (ATPase Na+/K+ transporting subunit alpha 2)
- CLCNKB (chloride voltage-gated channel Kb)
- COL4A1 (collagen type IV alpha 1 chain)
- DBH (dopamine beta-hydroxylase)
- HLA-A (major histocompatibility complex, class I, A)
- HLA-DRB1 (major histocompatibility complex, class II, DR beta 1)
- KCNA1 (potassium voltage-gated channel subfamily A member 1)
- TACSTD2 (tumor associated calcium signal transducer 2)
- MAPT (microtubule associated protein tau)
- MT-ATP6 (mitochondrially encoded ATP synthase 6)
- MT-CO1 (mitochondrially encoded cytochrome c oxidase I)
- MT-CO3 (mitochondrially encoded cytochrome c oxidase III)
- MT-CYB (mitochondrially encoded cytochrome b)
- MT-ND1 (mitochondrially encoded NADH dehydrogenase 1)
- MT-ND2 (mitochondrially encoded NADH dehydrogenase 2)
- MT-ND4 (mitochondrially encoded NADH dehydrogenase 4)
- MT-ND4L (mitochondrially encoded NADH 4L dehydrogenase)
- MT-ND5 (mitochondrially encoded NADH dehydrogenase 5)
- MT-ND6 (mitochondrially encoded NADH dehydrogenase 6)
- NDUFS2 (NADH:ubiquinone oxidoreductase core subunit S2)
- SCN9A (sodium voltage-gated channel alpha subunit 9)
- SLC12A3 (solute carrier family 12 member 3)
- NOP56 (NOP56 ribonucleoprotein)
- NLRP3 (NLR family pyrin domain containing 3)
